microRNA: gga-miR-1807
Species: Gallus gallus
Database: miRDB v6.0
Method: targets predicted by MirTarget, scored from 50 to 100; a score above 80 is most likely real

Predicted targets, score 80 to 90 (56):
- AGPS (alkylglycerone phosphate synthase)
- ANO3 (anoctamin 3)
- ATRNL1 (attractin like 1)
- BCAR3 (BCAR3 adaptor protein, NSP family member)
- BLTP1 (bridge-like lipid transfer protein family member 1bridge-like lipid transfer protein family member 1)
- BMP2K (BMP2 inducible kinase)
- C5orf24 (C5orf24 homolog)
- CCDC149 (coiled-coil domain containing 149)
- CEP162 (centrosomal protein 162)
- CEP97 (centrosomal protein 97)
- CLEC16A (C-type lectin domain family 16 member A)
- CNTNAP4 (contactin associated protein 4)
- CRTAM (cytotoxic and regulatory T-cell molecule)
- CSMD1 (CUB and Sushi multiple domains 1)
- DHX15 (DEAH-box helicase 15)
- DNAL1 (dynein axonemal light chain 1)
- EDEM3 (ER degradation enhancing alpha-mannosidase like protein 3)
- EIF3A (eukaryotic translation initiation factor 3 subunit A)
- EMB (embigin)
- FAM199X (family with sequence similarity 199X)
- FBP2 (fructose-bisphosphatase 2)
- GKAP1 (G kinase anchoring protein 1)
- GPR12 (G protein-coupled receptor 12)
- GRIA4 (glutamate ionotropic receptor AMPA type subunit 4)
- GSTA3 (glutathione S-transferase alpha 3)
- HECA (hdc homolog, cell cycle regulator)
- HIPK2 (homeodomain interacting protein kinase 2)
- KCNH8 (potassium voltage-gated channel subfamily H member 8)
- KIF1B (kinesin family member 1B)
- LOC101748538 (olfactory receptor 6B1-like)
- LOC428525 (histamine H3 receptor-like)
- MGAT3 (beta-1,4-mannosyl-glycoprotein 4-beta-N-acetylglucosaminyltransferase)
- MSANTD4 (Myb/SANT DNA binding domain containing 4 with coiled-coils)
- MTX2 (metaxin 2)
- NAALADL2 (N-acetylated alpha-linked acidic dipeptidase like 2)
- NDST3 (N-deacetylase and N-sulfotransferase 3)
- PHRF1 (PHD and ring finger domains 1)
- PLA2G4A (phospholipase A2 group IVA)
- PPP4R3A (protein phosphatase 4 regulatory subunit 3A)
- PRKRIP1 (PRKR interacting protein 1 (IL11 inducible))
- RAB39A (RAB39A, member RAS oncogene family)
- RECK (reversion inducing cysteine rich protein with kazal motifs)
- RHOT1 (ras homolog family member T1)
- RHOU (ras homolog family member U)
- SGMS2 (sphingomyelin synthase 2)
- SLC16A12 (solute carrier family 16 member 12)
- SLC16A6 (solute carrier family 16 member 6)
- SLC30A9 (solute carrier family 30 member 9)
- SLC4A10 (solute carrier family 4 member 10)
- SMC5 (structural maintenance of chromosomes 5)
- SSPN (sarcospan)
- USE1 (unconventional SNARE in the ER 1)
- UXS1 (UDP-glucuronate decarboxylase 1)
- ZBTB26 (zinc finger and BTB domain containing 26)
- ZFYVE1 (zinc finger FYVE-type containing 1)
- ZNF827 (zinc finger protein 827)

Predicted targets, score 90 to 100 (21):
- CHRNA5 (cholinergic receptor nicotinic alpha 5 subunit)
- ITGB8 (integrin subunit beta 8)
- ADNP (activity dependent neuroprotector homeobox)
- ITFG2 (integrin alpha FG-GAP repeat containing 2)
- DTD1 (D-tyrosyl-tRNA deacylase 1)
- MCTP1 (multiple C2 and transmembrane domain containing 1)
- ZFYVE16 (zinc finger FYVE-type containing 16)
- NAA25 (N(alpha)-acetyltransferase 25, NatB auxiliary subunit)
- CAMK2D (calcium/calmodulin dependent protein kinase II delta)
- PANK3 (pantothenate kinase 3)
- UBQLN1 (ubiquilin 1)
- LSMEM1 (leucine rich single-pass membrane protein 1)
- MCUR1 (mitochondrial calcium uniporter regulator 1)
- GABRB3 (gamma-aminobutyric acid type A receptor beta3 subunit)
- PTPRE (protein tyrosine phosphatase, receptor type E)
- MGST3 (microsomal glutathione S-transferase 3)
- SLC25A25 (solute carrier family 25 member 25)
- NUP50 (nucleoporin 50)
- PANX2 (pannexin 2)
- ADAM22 (ADAM metallopeptidase domain 22)
- SLAIN2 (SLAIN motif family member 2)

Transcript models since retired from RefSeq, score 80 or more (69):
XM_015285194 XM_004938271 XM_015280366 XM_015298163 XM_015278173 XM_015279885 XM_015279884 XM_015287082 XM_015287081 XM_015278179 XM_015277379 XM_015290567 XM_004948010 XM_015285185 XM_004947264 XM_415687 XM_015287084 XM_015298169 XM_015296484 XM_015278178 XM_004949394 XM_015281430 XM_004938836 XM_015298166 XM_015275439
XM_015278981 XM_015278177 XM_015298168 XM_015278176 XM_015279670 XM_015286742 XM_015278175 XM_015290564 XM_015298164 XM_015282051 XM_015290568 XM_015290569 XM_015298167 XM_015284056 XM_015289042 XM_015293054 XM_015293053 XM_015289044 XM_015290709 XM_015285179 XM_015290565 XM_015288859 XM_015278174 XM_015290570 XM_015296516
XM_004949386 XM_015290710 XM_015293052 XM_015290715 XM_015275926 XM_015286718 XM_004949389 XM_015273121 XM_015287083 XM_015298170 XM_015298004 XM_015290566 XM_004937506 XM_015279651 XM_015289041 XM_015290563 XM_015274672 XM_015298171 XM_004936591
